Kinase: BCKDK (branched chain keto acid dehydrogenase kinase)
Species: Homo sapiens
Database: KEA3, HIPPIE library
Content: binding partners from HIPPIE

Interacting proteins (32):
- MAPK6 (mitogen-activated protein kinase 6)
- TRAF4 (TNF receptor associated factor 4)
- PPTC7 (protein phosphatase targeting COQ7)
- APP (amyloid beta precursor protein)
- CAB39 (calcium binding protein 39)
- FBXO7 (F-box protein 7)
- MRPL12 (mitochondrial ribosomal protein L12)
- CETN2 (centrin 2)
- CETN1 (centrin 1)
- CETN3 (centrin 3)
- NAA38 (N-alpha-acetyltransferase 38, NatC auxiliary subunit)
- TSLIG3B (tRNA splicing ligase complex subunit 3B)
- ISLR (immunoglobulin superfamily containing leucine rich repeat)
- ESR2 (estrogen receptor 2)
- NIT1 (nitrilase 1)
- GCNT3 (glucosaminyl (N-acetyl) transferase 3, mucin type)
- BCKDHA (branched chain keto acid dehydrogenase E1 subunit alpha)
- OBI1 (ORC ubiquitin ligase 1)
- WDTC1 (WD and tetratricopeptide repeats 1)
- NR5A2 (nuclear receptor subfamily 5 group A member 2)
- SUMO1 (small ubiquitin like modifier 1)
- TNS2 (tensin 2)
- STAT3 (signal transducer and activator of transcription 3)
- PPM1A (protein phosphatase, Mg2+/Mn2+ dependent 1A)
- EPS8 (EGFR pathway substrate 8, signaling adaptor)
- PPM1K (protein phosphatase, Mg2+/Mn2+ dependent 1K)
- LGALS3BP (galectin 3 binding protein)
- NEDD8 (NEDD8 ubiquitin like modifier)
- CAB39L (calcium binding protein 39 like)
- RTCA (RNA 3'-terminal phosphate cyclase)
- TERF2 (telomeric repeat binding factor 2)
- SORBS2 (sorbin and SH3 domain containing 2)
